Organism: Homo sapiens
Source: DisGeNET, all sources
Class: Disease or Syndrome

Score 0.3 or more (28):
LRRK2 SNCA DCTN1 PARP1 ALDH1A1 ATP1A3 DDC DRD2 GBA1 GDNF GSR MAPT NGF PRKN PDYN PNOC POLG PRKCD PRL SLC18A2 TH PRKRA ALDH1A2 PARK7 ATP13A2
HTRA2 SLC30A10 PINK1

Score below 0.1, mostly text-mined (6):
- LY6E (lymphocyte antigen 6 family member E)
- ATXN2 (ataxin 2)
- EIF4G1 (eukaryotic translation initiation factor 4 gamma 1)
- SNCB (synuclein beta)
- SNCG (synuclein gamma)
- UCHL1 (ubiquitin C-terminal hydrolase L1)

Disease: Autosomal Dominant Parkinsonism
UMLS: C0752098
